# regulation of Rap protein signal transduction (GO:0032487)

Organism: Homo sapiens
Source: miEAA, GO Annotations indirect mature

microRNAs (63):
- hsa-let-7a-5p
- hsa-let-7b-5p
- hsa-let-7c-5p
- hsa-let-7d-5p
- hsa-let-7e-5p
- hsa-let-7f-5p
- hsa-let-7g-5p
- hsa-let-7i-5p
- hsa-miR-1178-3p
- hsa-miR-1244
- hsa-miR-1251-3p
- hsa-miR-1277-5p
- hsa-miR-1294
- hsa-miR-155-5p
- hsa-miR-16-5p
- hsa-miR-186-5p
- hsa-miR-192-5p
- hsa-miR-196a-5p
- hsa-miR-196b-5p
- hsa-miR-1976
- hsa-miR-202-3p
- hsa-miR-2116-5p
- hsa-miR-215-5p
- hsa-miR-22-5p
- hsa-miR-31-5p
- hsa-miR-3133
- hsa-miR-3157-5p
- hsa-miR-3174
- hsa-miR-329-3p
- hsa-miR-331-3p
- hsa-miR-362-3p
- hsa-miR-3934-3p
- hsa-miR-3941
- hsa-miR-409-3p
- hsa-miR-4255
- hsa-miR-4433b-5p
- hsa-miR-4458
- hsa-miR-4500
- hsa-miR-4523
- hsa-miR-4646-3p
- hsa-miR-4677-5p
- hsa-miR-4691-3p
- hsa-miR-4768-5p
- hsa-miR-4797-5p
- hsa-miR-5683
- hsa-miR-603
- hsa-miR-6073
- hsa-miR-615-3p
- hsa-miR-6513-3p
- hsa-miR-6755-3p
- hsa-miR-6758-3p
- hsa-miR-6795-3p
- hsa-miR-6817-3p
- hsa-miR-6826-3p
- hsa-miR-6833-3p
- hsa-miR-6873-3p
- hsa-miR-6887-3p
- hsa-miR-6895-3p
- hsa-miR-7110-3p
- hsa-miR-7852-3p
- hsa-miR-8485
- hsa-miR-921
- hsa-miR-98-5p
